Organism: Danio rerio
Source: Gene Ontology annotations
Aspect: biological process
Evidence codes: IBA biological aspect of ancestor; ISS sequence or structural similarity

Genes annotated directly (1):
- agmo (alkylglycerol monooxygenase): involved in, ISS; IBA

Further genes annotated to more specific terms (2):
gnpat2 gnpat

GO term: ether lipid metabolic process
The chemical reactions and pathways involving ether lipids, lipids that contain (normally) one lipid alcohol in ether linkage to one of the carbon atoms (normally C-1) of glycerol.
Identifier: GO:0046485
Synonyms: ether lipid metabolism
Parent terms: is a lipid metabolic process
Child terms with annotated genes: ether lipid biosynthetic process (2)
